# BRD4 27068464 Chip-Seq AML-cells Mouse

Organism: Mus musculus
Source: Enrichr library ChEA 2022
Set type: target genes near binding peaks of a transcription factor in ChIP experiments
Resource: https://maayanlab.cloud/chea3/

Genes (1597):
Aamp, Aanat, Abca2, Abca7, Abca9, Abcb6, Abcc10, Abcd4, Abhd10, Abhd2, Abhd5, Abi2, Acap2, Acbd3, Acbd4, Acbd6, Ache, Ccr10, Actg1, Actn1, Actr3, Actr8, Adam15, Adam17, Adamts14,
Adamtsl5, Adat1, Adcy10, Adi1, Adipoq, Adm, Ado, Adora2b, Adpgk, Adrb2, Aff1, Aff2, Agbl3, Agbl5, Agfg1, Agpat2, Agps, Aif1, Aifm2, Aim2, Aire, Akap1, Akap10, Akap7, Akirin2,
Akt1, Alas1, Alcam, Aldh18a1, Aldh3a1, Aldh8a1, Aldh9a1, Alg9, Alk, Alox5ap, Alpk3, Als2, Amdhd2, Amn, Amotl2, Anapc1, Ang, Angel2, Angpt1, Angptl2, Angptl6, Ankhd1, Ankrd33, Ankrd39, Ankrd44,
Ankrd45, Ankrd52, Ankzf1, Anp32a, Anp32b, Anxa7, Aox1, Ap1g2, Ap1s3, Ap2a2, Ap3d1, Apaf1, Apba1, Hap1, Aplnr, Apoa1, Apoc4, Apoe, Aptx, Aqp9, Arfgef1, Arg2, Arhgap12, Arhgap17, Arhgap19,
Arhgap30, Arhgap31, Arhgef1, Arhgef11, Arhgef4, Arid1a, Arid2, Arid3a, Arid3b, Arid5a, Arl11, Arl4c, Arl6ip5, Arl8a, Armc5, Armc9, Arpc1b, Arpc2, Arpc5, Arrb1, Arrdc3, Arsa, Arsb, Asb16, Asb6,
Asf1a, Asgr1, Asnsd1, Aspm, Aspscr1, Atad5, Atf3, Atf4, Atf6, Atg16l1, Atg2b, Atg5, Atl1, Atp13a2, Atp13a3, Atp2b1, Atp6v0c, Atp6v0e2, Atp6v1h, Atp8a1, Atp8b2, Atp8b4, Atxn1, Atxn10, Atxn7l3,
Aurkaip1, Aurkb, Avpr1a, B4galnt1, B4galt1, B4galt3, B4galt5, B9d2, Bag2, Bahcc1, Baiap3, Bard1, Baz2a, Bbc3, Bbs10, Bcat2, Bcl2, Bcl6b, Bcr, Bid, Birc3, Birc5, Birc6, Bivm, Bloc1s2,
Bmpr1a, Bmx, Bnip1, Bptf, Brd1, Brd2, Brwd3, Bscl2, Bsg, Btbd7, Btg3, Btn1a1, C1qbp, C1ql4, C2, C3, C5ar1, Cab39, Cables2, Cacnb1, Cacng2, Cacybp, Calcrl, Calm1, Cand1,
Cant1, Capn1, Capn10, Capn2, Capn8, Casc3, Casp7, Casp8, Casq1, Cast, Catsper1, Ccdc106, Ccdc138, Ccdc22, Ccdc28a, Ccdc38, Ccdc54, Ccdc57, Ccdc6, Ccdc80, Ccin, Ccl3, Ccl5, Ccnt2, Ccnyl1,
Ccr2, Cd101, Cd244a, Cd300e, Cd300lb, Cd33, Cd34, Cd44, Cd47, Cd48, Cd53, Cd6, Cd63, Cd84, Cd93, Cdc34, Cdc42bpg, Cdc42ep4, Cdc73, Cdca2, Cdh23, Cdk18, Cdk2ap2, Cdk5r1, Cdkl4,
Cdkn1a, Ceacam18, Cebpd, Cela1, Cela3b, Cenpf, Cenpl, Cep164, Cep63, Cept1, Cerk, Cfd, Cflar, Chadl, Chpf, Chrm4, Chrnb1, Chrnd, Chst11, Cic, Cirbp, Clasp1, Clec4g, Clec7a, Clint1,
Clip1, Clk4, Clptm1, Cltc, Cnih4, Cnksr3, Cnnm2, Cnnm3, Cnnm4, Cnot12, Cnot6, Cnot6l, Cnpy2, Cnr2, Cntn2, Cog1, Col13a1, Col5a1, Coq10a, Coq10b, Coq2, Coro1c, Coro6, Cox5b, Cox6a2,
Coxfa4l2, Cpeb4, Cpt1a, Creb1, Creg1, Creg2, Crk, Cry1, Csdc2, Csf2, Csgalnact2, Csk, Cspp1, Cstb, Ctdsp1, Ctse, Ctss, Cul3, Cux2, Cxcr2, Cxcr4, Cybb, Cyfip2, Cyp20a1, Cyp27a1,
Cyp8b1, Cyth1, Cytip, Cyth4, D2hgdh, Dach1, Dazap2, Dbnl, Dcaf11, Dcaf5, Dcaf8, Dcakd, Dcbld1, Dck, Dclre1a, Dct, Ddah2, Ddit3, Ddx11, Ddx18, Ddx21, Ddx23, Def6, Degs1, Degs2, Dennd1b,
Dennd2c, Dgat1, Dgkd, Dhdds, Dhdh, Dhrs7c, Dhrs9, Dhrsx, Dhx30, Dhx58, Dhx9, Dip2a, Diras1, Dlg4, Dlx3, Dlx4, Dmkn, Dmrt1, Dna2, Dnajb12, Dnajb2, Dnajc5, Dnm2, Dnmt3a, Dnpep,
Dntt, Dock10, Dock2, Dock5, Dok2, Dot1l, Gpt, Dpp9, Dpy19l1, Dram1, Drc8, Dsel, Dtl, Dtx3, Dtymk, Dus3l, DUSP13, Dusp16, Dusp28, Dusp6, Dut, Dync1h1, Dync1i2, Dyrk1a, Dyrk3,
E2f2, E2f3, E2f7, Ebag9, Edn1, Eef2, Eeig2, Efcab9, Efna1, Egln3, Egr1, Egr2, Egr3, Ehbp1l1, Ehd1, Eif4b, Eif4e, Eif4ebp2, Eif5, Eif5a, Elac2, Elf3, Elfn2, Elk4, Elmo1,
Emb, Emilin1, Emilin2, Eml2, Emp1, Emp3, Entpd4, Epha4, Eps8l3, Erap1, Ercc5, Erlin2, Espn, Esyt1, Etv1, Evi2b, Exoc2, Exoc8, Exosc4, Faf1, Fam117a, Fam117b, Fam168b, Fam169a, Fam174a,
Fam178b, Fam186b, Fam193b, Fam20b, Fam78a, Fastkd2, Fbp2, Fbxl19, Fbxl22, Fbxl6, Fbxo11, Fbxo15, Fbxo27, Fbxo28, Fbxo30, Fbxo33, Fbxo47, Fbxo5, Fbxo7, Fbxw8, Fcer1g, Fcho2, Fcrlb, Fech, Ffar1,
Ffar2, Fgd3, Fgf21, Fkbp15, Fkbp1b, Fmnl1, Fos, Foxd4, Foxm1, Foxo3, Foxs1, Fst, Fuca1, Fuca2, Fundc2, Fut7, Fzd7, Fzr1, G3bp1, Gadd45b, Gadd45g, Gamt, Gas2l2, Gas7, Gbp3,
Gclm, Gcnt1, Gde1, Gdf11, Gemin7, Gga3, Ggnbp2, Ggt5, Ggta1, Ghrl, Gins1, Git1, Glb1l, Glg1, Glp2r, Gls, Glyctk, Gm2a, Gmfg, Gmnn, Gna11, Gna15, Gnai3, Gng10, Gng12,
Gng2, Gng3, Gng7, Gngt2, Gnptab, Gns, Gorab, Gpaa1, Gpc1, Gphb5, Gpr141, Gpr180, Gps2, Gpsm3, Gpx1, Gpx4, Gramd1a, Gramd4, Grap, Grina, Grk6, Grn, Grxcr1, Gsg1, Gspt1,
Gstt2, Gsx1, Gtf2a1, Gtf2ird1, Gtf3c3, Gtf3c6, Gtpbp1, Hal, Hcfc2, Hcn2, Ppox, Hdac7, Hddc2, Hdlbp, Heca, Hectd1, Hemk1, Herc4, Hes1, Hes6, Hey1, Hgfac, Hhat, Hibch, Hic1,
Hint1, Hint3, Hira, Hivep1, Hivep2, Hlcs, Hlx, Hmg20b, Hmga2, Hmgcr, Hnrnpu, Cpd, Hopx, Hormad2, Hoxa11, Hoxa9, Hoxb4, Hp1bp3, Hpcal1, Hpgd, Hrc, Hrh1, Hs3st3b1, Hs6st1, Hsd11b1,
Hsd17b11, Hsd17b13, Hsf2, Hsf2bp, Hspa4, Hspa9, Hspb7, Hspb9, Hspd1, Htr2a, Htra3, Hvcn1, Iars2, Id2, Idua, Iffo2, Ifnar2, Ift140, Ift54, Igf2bp3, Igfbp4, Igsf8, Igsf9, Ikbke, Il10,
Il15ra, Il17b, Il17ra, Il18bp, Il18rap, Il1r1, Il1r2, Il20ra, Il21r, Il23a, Il27, Il3ra, Impa2, Ing1, Inhba, Inhbe, Inmt, Inpp1, Inpp5d, Ip6k3, Ipcef1, Ipmk, Iqgap2, Irf2bp1, Irf5,
Irf7, Irgq, Irx5, Isg20, Itga1, Itga2b, Itga3, Itga4, Itgae, Itgb2, Itgb3, Itih1, Itm2b, Bri3, Itm2c, Itpk1, Itpka, Itpr3, Itsn2, Ivns1abp, Jagn1, Jak3, Jarid2, Jun, Junb, Jund,
Jup, Kbtbd7, Kcnc3, Kcne3, Kcnip3, Kcnk12, Kcnq5, Kctd11, Kctd18, Kctd20, Kctd3, Kdm6b, Khdrbs1, Kif13a, Kif17, Kif20b, Kif21b, Kif23, Kif26b, Kifc3, Kiss1r, Klf10, Klf16, Klf6, Klf7,
Klhdc1, Klhdc10, Klhl21, Klhl23, Klhl24, Klhl35, Klrk1, Kpna1, Kremen2, Kri1, Ksr1, L3mbtl3, Lactb2, Lalba, Lancl1, Laptm4a, Laptm5, Larp1, Larp1b, Lasp1, Lats1, Lbr, Lct, Lect2, Lemd2,
Lemd3, Letm2, Lgals7, Lgals9, Lhfpl2, Lhx1, Lilrb4a, Limd1, Limd2, Lims1, Lin54, Lipt2, Litaf, Lman1, Lman2, Lman2l, Lmbrd1, Lmo4, Lonrf1, Lpgat1, Lpin1, Lpin2, Lrch1, Lrp1, Lrp5,
Lrp8, Lrrc20, Lrrc59, Lrrc61, Lrrc8b, Lrrfip1, Lrsam1, Lsm11, Lsm4, Lta4h, Ltb, Ltb4r2, Ltv1, Ly86, Ly96, Lypla1, Lypla2, Maf, Maff, Mafg, Mafk, Maml1, Maml3, Man2a2, Map2k3,
Map3k14, Map3k3, Map3k5, Map3k6, Mapk13, Mapk14, Mapk7, Mapk8ip2, Mapk9, Mapkapk2, Mapkapk3, Marcksl1, Mars2, Marveld1, Masp2, Mast3, Mat2b, Matk, Matr3, Mbd3, Mbnl2, Mboat1, Mcm10, Mcm3, Mcm3ap,
Mcm6, Mcm9, Mdh1, Mdh2, Mdm4, Me2, Med13, Med31, Med9, Meis1, Metap2, Mettl1, Mff, Mfng, Mgat4a, Mgat4b, Mgat5, Mgst3, Mical1, Micall1, Midn, Mif, Minpp1, Mis12, Mllt10,
Mllt6, Mmp14, Mmp19, Mmp9, Mocs1, Mpdu1, Mpeg1, Mpg, Mpp4, Mppe1, Mpzl1, Mr1, Mrap, Mreg, Mrpl15, Mrpl30, Mrpl33, Mrpl38, Mrpl44, Mrpl53, Mrpl54, Mrpl55, Mrps10, Mrps9, Msh5,
Msl2, Mt4, Mta3, Mag, Mtfmt, Mtg1, Mtmr11, Mtrr, Mtx1, Muc13, Muc20, Mustn1, Mxd3, Mybl1, Mybph, Myl6b, Mylip, Myo1c, Myo1g, Myo5a, N4bp2l1, Naa35, Naaa, Nab1, Nab2,
Naca, Naga, Nagpa, Nat14, Nbeal1, Ncf2, Ncf4, Nck2, Nckap1, Nckap5l, Ncln, Ncoa2, Ncoa3, Ncoa5, Nde1, Ndufa10, Ndufs2, Ndufs7, Ndufs8, Necap2, Nedd4, Nedd9, Nek2, Nek7, Nenf,
Neurl3, Neurog1, Nfatc1, Nfatc2, Nfe2l1, Nfkbia, Nfkbiz, Nhej1, Nherf1, Ninj1, Nit1, Nkiras2, Nlrp3, Nme2, Nmur1, Nop58, Nos1ap, Notum, Npepps, Npm1, Npm3, Nqo2, Nr1d1, Nr2c2, Nr4a2,
Nrap, Nrbf2, Nrp2, Nt5dc1, Nt5m, Ntn5, Ntng2, Nuak1, Nuak2, Nucks1, Nudt15, Nudt4, Nuf2, Nufip2, Nup107, Nup133, Nup160, Nutf2, Nvl, Oaz1, Ogfrl1, Olfm4, Opn3, Ormdl1, Osbpl8,
Osgepl1, Ostf1, Ostm1, Otos, P2rx1, P2ry12, P2ry13, P4hb, Pa2g4, Pacs2, Paqr8, Parp3, Parvg, Patz1, Pbx3, Pcbp1, Pccb, Pcgf2, Pcmtd1, Pcp4, Pcp4l1, Pdcl3, Pde12, Pde4a, Pdgfrb,
Pdha1, Pdlim2, Pdlim7, Pdxp, Pecam1, Pecr, Per1, Per2, Pfkp, Phf12, Phf23, Phlda1, Phlda3, Phlpp1, Phospho1, Pi16, Pias4, Pigm, Pigw, Pik3ap1, Pik3r5, Pim1, Pim3, Pip5k1c, Pitpnc1,
Pkn3, Pknox1, Pla2g15, Pla2g4a, Plau, Plbd1, Plcg1, Pld4, Plec, Plek, Plekha3, Plekhb2, Plekhg3, Plekhm1, Plekhm2, Plp2, Plxdc1, Plxnb2, Plxnc1, Pm20d1, Pmm1, Pnpla6, Pnpla7, Pnrc2, Pofut1,
Pogk, Pola2, Pold2, Pold3, Polm, Poln, Ppard, Pparg, Ppm1h, Ppp1r10, Ppp1r12b, Ppp1r15b, Ppp1r3b, Ppp1r9b, Ppp2cb, Ppp2r5c, Ppp4r2, Ppp4r4, Ppt1, Pram1, Prcp, Prdm2, Prex1, Prim2, Prkag1,
Prkar1a, Prkcd, Prpf4b, Prr7, Prss27, Prtn3, Psca, Psd4, Psip1, Psmb10, Psmc1, Psmc2, Psmd1, Psmd11, Psmd8, Psme3, Psrc1, Ptbp1, Ptch1, Pten, Ptger4, Ptges2, Ptgir, Ptgs2, Ptp4a1,
Ptp4a3, Ptpn21, Ptpn4, Ptprc, Ptprr, Ptprs, Ptrh2, Puf60, Purb, Pvr, Pwp2, Pycr1, Pycr2, Qtgal, R3hdm1, Rab11fip1, Rab23, Rab32, Rab3a, Rab3gap2, Rab5c, Rabac1, Rabgap1l, Rabggta, Rabggtb,
Rabif, Ralb, Ralgapa1, Ramp1, Ranbp2, Rap1a, Rap1b, Raph1, Rarg, Rasa3, Rasa4, Rasgrp3, Rassf3, Rassf5, Rb1cc1, Rbbp5, Rcbtb2, Rcor2, Rcor3, Rcsd1, Rdh10, Rdh11, Reep3, Rel, Reps1,
Retnlb, Rexo1, Rffl, Rgs18, Rgs19, Rhbdf2, Rhbdl3, Rhebl1, Rhob, Rhoc, Rhod, Ric8b, Rimbp3, Riok3, Ripk1, Rmnd5b, Rnase10, Rnase12, Rnasel, Rnd2, Rnf126, Rnf130, Rnf146, Rnf149, Rnf166,
Rnf186, Rnf217, Rnf43, Rnpep, Rnpepl1, Rock2, Rpe, Rpl13, Rpl23, Rpl27a, Rpl38, Rpl7, Rps12, Rps15, Rps24, Rps27a, Rps6kc1, Rps6kl1, Rrbp1, Rrm2, Rrs1, Rsph1, Rsu1, Rtel1, Rtn4,
Rtn4ip1, Rufy1, Runx1, Rwdd1, S100a10, S100a8, S1pr1, S1pr3, S1pr5, Saa4, Saal1, Samsn1, Sart1, Sav1, Scamp1, Scamp2, Sccpdh, Scml4, Scn4a, Scn5a, Sdc3, Sdc4, Sdccag8, Sdhb, Sdr42e1,
Sec11c, Sec14l1, Sec61g, Sec63, Sema3g, Sema4c, Senp3, Serpina11, Serpinb10, Serpinb12, Serpinb2, Serpine2, Sesn2, Set, Sf3b1, Sfmbt1, Sft2d2, Sgk1, Sgpl1, Sgpp1, Spp1, Sgsm2, Sh2b1, Sh2b3, Sh2d1a, Sh2d3c,
Sh2d5, Sh3bp4, Sh3pxd2b, Shmt2, Siah2, SIGLEC5, Sik1, Sirpa, Sirt1, Sirt3, Six1, Six5, Slc11a1, Slc16a10, Slc16a14, Slc16a3, Slc17a9, Slc18a1, Slc19a2, Slc1a4, Slc1a5, Slc1a7, Slc20a1, Slc22a4, Slc22a5,
Slc22a8, Gda, Slc25a39, Slc25a45, Slc27a1, Slc29a1, Slc2a6, Slc30a3, Slc35b1, Slc35e4, Slc35f5, Slc35h1, Slc36a2, Slc38a12, Slc38a7, Slc39a10, Slc41a1, Slc43a3, Slc44a4, Slc48a1, Rft1, Slc67a2, Slc6a18, Slc6a6, Slc6a9,
Slfn5, Slit3, Slmap, Slpi, Smad5, Smad7, Smagp, Smap1, Smarcal1, Smg7, Smpdl3a, Smtn, Smug1, Smyd3, Snrpc, Snw1, Snx20, Snx21, Snx3, Snx30, Soat1, Socs2, Socs3, Socs5, Socs7,
Sorl1, Sos1, Sox10, Sox4, Sp140, Spag5, Spata24, Spatc1, Spen, Spns2, Spns3, Spop, Spred1, Spred2, Spsb2, Sqstm1, Srebf1, Srebf2, Srfbp1, Srgap2, Srgn, Ssbp2, Ssh2, Ssr1, Sstr4,
St3gal1, St6galnac6, St8sia4, Stab1, Stac2, Stambpl1, Stat1, Stau1, Stc2, Steap3, Stk10, Stk11, Stk11ip, Stk16, Stk17b, Stk38, Stom, Stx11, Stx2, Stxbp5, Sumo2, Sun2, Supt4a, Supv3l1, Surf2,
Svopl, Sycp2, Syne1, Syt12, Sytl1, Tab2, Tac4, Tada1, Taf8, Tagln2, Tal1, Tal2, Taldo1, Tanc2, Tbata, Tbc1d23, Tbc1d7, Tbc1d8, Tbc1d9b, Tbcc, Tbk1, Tbkbp1, Tbpl1, Tbrg4, Tcea1,
Tcf3, Tcf4, Tchhl1, Tcirg1, Tcn2, Tcp11l2, Tcp11, Tdg, Tecpr1, Tekt3, Terf1, Tet2, Tex2, Tex22, Tfdp1, Tfip11, Tfpi, Tgfb1, Tgfbi, Tgfbr1, Tgfbrap1, Thap2, Tial1, Tiam1, Ticam2,
Tifa, Timeless, Timm17a, Tjp3, Tk1, Tk2, Tlk2, Tlr2, Tlr5, Tmbim1, Tmc4, Tmc5, Tmc6, Tmco1, Tmed10, Tmed3, Tmem109, Tmem11, Tmem121, Tmem131, Tmem14a, Tmem170b, Tmem171, Tmem183a, Tmem19,
Tmem202, Tmem229b, Tmem40, Tmem63a, Tmem69, Tmie, Tmprss3, Tmprss9, Tmtc4, Tnfaip3, Tnfaip8, Tnfrsf12a, Tnfrsf13b, Tnfrsf14, Tnfrsf17, Tnfrsf21, Tnfrsf8, Tnip1, Tnnt1, Tnrc18, Tnrc6b, Tnrc6c, Tns3, Tob1, Tob2,
Tomm20l, Tomm40l, Tor3a, Lcp1, Tpm4, Tpp2, Tprkb, Trabd, Traf3, Traf3ip2, Traf7, Tram1, Tram2, Trappc10, Trappc3, Trerf1, Trhde, Trib1, Trim11, Trim13, Trim14, Trim16, Trim27, Trim41, Trim45,
Trim65, Trip12, Trmt61a, Trpm2, Trps1, Trpv2, Trpv4, Tsga10, Tsn, Tspan31, Tspan32, Tspan4, Tspo, Tspyl1, Ttc39c, Ttc7b, Ttll4, Ttyh2, Tuba1b, Tuba4a, Tubb6, Tug1, Txndc5, Txndc9, Txnip,
Txnrd1, Uap1, Ubb, Ube2d2a, Ube2f, Ube2g2, Ube2l3, Ube2n, Ube2t, Ube2w, Ube3b, Ubr5, Ubtd1, Ubtf, Ubxn4, Uchl5, Uck2, Uggt1, Ugp2, Ulk1, Unc5b, Unk, Upp1, Uqcr11, Uqcrq,
Ush1g, Usp19, Usp21, Usp22, Usp32, Usp44, Usp49, Utp20, Utp6, Vamp4, Vapb, Vat1, Vcan, Vcl, Vcpip1, Vezf1, Vkorc1l1, Vma22, Vps26a, Vps4b, Wac, Wdfy1, Wdfy2, Wdfy4, Wdr12,
Wdr18, Wdr26, Wdr5, Wdr70, Wdr89, Wee1, Wipf1, Wnk1, Wnt10b, Wnt9b, Wsb2, Xpo1, Xpot, Xrcc5, Yaf2, Yod1, Ypel2, Ypel5, Ythdf3, Ywhaz, Yy1, Zbed4, Zbtb10, Zbtb2, Zbtb3,
Zbtb39, Zbtb41, Zbtb7b, Zc3h4, Zcchc14, Zcchc4, Zdhhc5, Zfand3, Zfp36l1, Zfpm1, Zmiz1, Zmym2, Zmym5, Zmynd11, Znrf3, Zpbp2, Zscan10, Zswim7, Zyg11b

Study: PMID:27068464
